Transcription factor: TET3 (tet methylcytosine dioxygenase 3)
Species: Homo sapiens
Database: ChEA3, ReMap ChIP-seq library
Content: genes near the strongest ChIP-seq peaks of the factor, merged over experiments

Putative targets (37):
MT-TP, MT-TT, MT-CYB, MT-TE, MT-ND6, MT-ND5, MT-TL2, MT-TS2, MT-TH, MT-ND4, MT-ND4L, MT-TR, MT-ND3, MT-TG, MT-CO3, MT-ATP6, MT-ATP8, MT-TK, MT-CO2, MT-TD, MT-TS1, MT-CO1, MT-TY, MT-TC, MT-TN,
MT-TA, MT-TW, MT-ND2, MT-TM, MT-TQ, MT-TI, MT-ND1, MT-TL1, MT-RNR2, MT-TV, MT-RNR1, MT-TF
